Transcription factor: VDR (vitamin D receptor) (part 1 of 4)
Species: Homo sapiens
Database: TFLink, small- and large-scale evidence

Targets (11981):
ZNF48, CLK1, ALKBH8, GLB1L, CLYBL, MARCHF6, SPATC1, HHIP, SNRPC, RUFY4, HES1, AFF1, PIGC, FAHD1, LIG1, GPAM, ZNF606, FAABTP, VAMP3, TRPC7, ZNF619, SMPD1, KNTC1, TNIP1, NDUFB10,
IL17RD, LYSMD2, H2BC3, PTEN, EVA1A, GMCL1, PIEZO1, PLAUR, PHLPP1, G0S2, PPP1R9B, GALNT3, CD79B, USP45, PGM1, GOSR1, CEACAM4, FAM110C, INO80B-WBP1, MRPS14, TMEM236, EEF1A1, DKFZp434P228, TBC1D20, JPT1,
IPMK, ZXDA, SLC1A3, SPMIP3, CNOT7, FLYWCH1, CHAMP1, MEIG1, CAT, TUSC1, CCDC171, LSM2, RELA, CASP3, TPK1, CCDC88B, C2, COX18, ESPNL, RNF115, KBTBD7, CPSF4L, MCPH1, IBTK, ZBTB7A,
C1orf56, TRGJP1, HGSNAT, PANK3, OGT, TUBGCP6, IFRD2, RPS6KA2, TARS1, EGR3, ZWINT, INHBE, DNASE2, TIMM8A, SIK3, PCNX1, HERC5, SPRED3, ENO3, RORA, DECR2, GNG5, GALNT1, DNAJC3, NEO1,
RNFT2, NOL3, EIF2S1, ZNF628, EIF2B5, REN, PPP1R15A, SVEP1, SETD6, GSPT2, PLOD3, TCF4, PLCG2, EIPR1, RNF222, KIAA0232, MED24, CYP3A43, TBX3, SYT14, SLC39A3, NUCLEOLIN, AP3M1, ARPC4, CFAP418,
USP38, ZNF781, DEUP1, ARMC2, MISP, COG5, ANKS1A, KICS2, BRPF1, ART1, RB1CC1, TBCEL, STUB1, BLOC1S5, KRT38, FPGT, ELL3, NCOA7, HMMR, PACSIN2, MGMT, TMEM141, NBEAL2, CREB5, HADHA,
SHISA9, CDCA7L, AGFG1, ZNF688, MACROH2A1, ZFP2, LCP2, CCL3L1, NMT1, TPRA1, CASZ1, TNFAIP6, XRN2, ZNF556, BRINP3, NAA30, CCDC71, RALGAPB, ZSCAN32, ARL15, PFDN6, P2RY6, ZNF555, INO80B, COMMD5,
LRRIQ3, ZNF19, CEP192, ZDHHC21, SERTAD3, AHSA1, NEXN, ADAR, PLEKHB1, ZNF724, CLK3, PPP1R35, RPP38, SLC26A11, CHRNB4, SMPD3, TMTC3, ATP6V1H, MRPS17, KCNF1, GLMP, ZNF577, LRATD2, ZNF501, LIF,
STXBP2, SMC1A, CCL25, TAMM41, CC2D1B, GABRA4, WDR5B, ZC3H12D, CD40, UVSSA, DUSP8, MTUS1, GDNF, GM2A, PFN4, USP36, LMO7, OTOF, ADAMTS3, ACKR3, ZNF585A, GFM2, LCNL1, SLC26A6, FOXO3,
COXFA4, CBX8, TARS2, ARHGAP12, HSPA4, UBAC2, ZNF250, GNL3, CHD6, TRHDE, FAM168A, OSBPL1A, TULP2, FANCB, CCDC59, VKORC1, MTPAP, SLC24A1, SFTA2, HARBI1, NOP56, ORAI1, NUDT3, MAML3, BRCC3,
TSGA10, FAM217B, CHCHD3, TEAD2, PTRH1, CCM2, TMEM205, SLC7A6OS, ZNF586, MPC2, MCM8, RPS14, H2AC18, RCN1, RP2, ASCC2, CHRNA2, MC1R, IPO7, TRAJ44, MAPK9, IARS2, FBXL22, SON, GUCY2C,
ZNF408, RPRD2, EGR2, RBAK, RGS9, TRIM67, ZNF146, KLF2, DOCK2, PALM2AKAP2, PPFIA2, ARHGAP22, MBD6, MME, CDC73, MOV10L1, CDKN2C, KCNK1, PPP1R37, NUDCD3, SMCO4, NFE2L2, ATP8B4, TAF2, POLK,
SLC16A6, CDCA5, WNT10B, RNF167, AKAP7, UPF3B, SYCE2, NXT2, MAP4K3, RPS5, DESI2, VASP, TPD52L1, NASP, CALB1, TOP1, CTPS1, SCAMP3, BORA, NOP58, RESF1, AKAP19, ZNF280D, VPS45, FARSB,
PYURF, BMPER, RAB3GAP2, PPAT, TXK, PTGS1, ACSL1, RALGDS, ECPAS, GEN1, C6, TSC1, IKBKB, ZNF425, PTER, MAPK10, LMOD1, RO60, SLC27A4, HMGB2, CIZ1, FUT4, FKBP8, FSD1L, TNFAIP2,
ITGAL, TBCCD1, UBE2O, KLF4, STX6, CLIC1, SPATA6, SH3GL1, GYPC, TARBP1, MRFAP1, CRAT, HMGCS2, CRYZ, DYSF, DDI2, NME3, GIT1, AGBL3, PEX13, DDX27, ASCC1, ZNHIT2, C2CD5, SPAG9,
NHERF2, OSTC, CHST12, KCTD9, KLF3, MTARC1, ATXN10, ANXA2, ZNF672, APBB1IP, FUT3, ZCWPW1, DIAPH3, SYT17, ARRDC2, ZC3HAV1, EEA1, MGARP, ACP4, NOC4L, SDHA, IL4R, HEMK1, AP1G1, SCGB2B2,
NUP93, GLI1, CEACAM19, NALCN, TADA2B, CD86, TMEM106A, NBL1, MRPS27, PTGFR, ACTN3, SLC25A39, POLR2J3, ZNF526, QDPR, FRMPD1, FRMD4A, PLK4, SLC30A6, AKR1E2, MAPK7, BYSL, TESMIN, FAR2, STARD7,
MPO, CDCA8, SEZ6, ARHGAP31, EBF2, SLAMF1, RASGRF2, JMJD8, RIMS3, FBXL8, PCSK4, MEGF6, DUS1L, DPP9, ZBTB37, PRRT2, AXDND1, CRTC3, KLF11, DRAM2, LYZ, NPIPB8, CST9L, NOPCHAP1, MET,
AURKA, LAPTM4A, ANXA11, ZNF540, CCDC163, ABCA12, RSPH3, UBXN2B, ARSK, DGUOK, ALKBH6, ZMYM6, CYLD, ATP6V1C1, PGAP1, ATF3, DDX46, DNAH10, TRIM16, ATG4A, E2F5, STARD6, FXYD1, RELL1, KANK2,
ZC3H7A, KRT19, PEX11G, TFAP2A, SYT7, TRMT10A, LITAF, DCBLD1, ZCCHC9, KPNB1, IL23R, RPAP2, PDSS2, USP44, GPC6, MTRF1, PTPRF, ENPP3, CEP43, GAN, PKIG, TXNDC16, ZSWIM9, CD101, AP3M2,
GBE1, SDF2L1, OXNAD1, CHRM3, C15orf61, KGD4, MARK1, SMIM10, SYT1, LMO3, ZNF641, ORM1, TIMM29, NAA50, ZNF512, SLC30A7, LGALS12, TADA3, POLR3H, RBM39, SLC22A7, RSBN1, DRC2, MSANTD4, APEH,
RINL, CCPG1, GFER, MRPL47, TRAPPC6A, MS4A14, FOXRED2, MKKS, SCP2, INO80, ZNF107, IRGM, COQ8B, CCNI, SSU72, C17orf113, TTC16, PSMD14, CHPT1, CD4, KMT2A, ZBTB10, UCN2, AKAP17A, GSAP,
SLC22A3, UBE2F, TMC1, ARID1B, TMEM232, TMEM106B, HUS1, RABGGTA, COMMD10, SLC16A7, CACNG7, RAB37, CKLF, FCER1A, CGB1, ELMO1, MISP3, MGA, POFUT2, USP16, TAF1, HNRNPH1, OGFR, CCDC87, ODF2,
CHRAC1, NLRP12, TEX52, AREL1, LINC03041, WWP1, COPS9, PIEZO2, POLA2, ESYT2, DCPH1, TAF10, FIS1, RIPK2, LTBP4, KLHL7, ESD, SMCO1, EFNA5, FCRL1, GLB1, NUP54, DCAF15, LRTM1, AMIGO2,
CNIH3, UTP25, SLC25A5, ACBD7, IL1RN, TCIM, PRICKLE4, MPV17L2, ATP6V1B2, EN1, SFXN4, CCDC28A-AS1, ZNF132, HIRA, DVL2, KIFAP3, EPC1, ZBTB7B, MED12L, TMEM106C, STIP1, EEF1AKMT3, DROSHA, DCTN4, PIGL,
CEP44, MAPK12, SDF4, COP1, CHDH, IL12RB2, PRKAB2, RPS28, CDK7, SORBS2, IRF5, NECAB3, ZNF675, ZNF276, OCEL1, BCL3, RPS6KA1, TMEM190, SERHL2, ABCE1, GLRX2, ATP5F1B, PROM2, RPL10A, F5,
LSM12, ZCCHC4, LVRN, LACTB, PAFAH2, INTS12, IRGQ, FAAP20, TSPO, CPLANE1, ZNF669, ZNF148, ACAD8, COL11A1, LRP2, CDC42, CNKSR3, NRP2, MRPL40, ZNF527, CFAP298, PSMD7, FNDC1, GABPB1, NBAS,
HCFC2, AATF, HDGFL2, DHX37, MT1F, ALG6, SACK1E, TMEM161B, DNAJB14, CAGE1, NRDC, ANGPTL6, CTBS, GNAI1, WDR41, RBM4B, RGPD8, THRAP3, SLC35A1, TEKTIP1, SPRY1, SEPTIN12, MYO6, EHD1, DGKQ,
HMGCLL1, CYSRT1, TMED10, ABHD14A-ACY1, ARID4B, EMP1, PACS2, ANKRD63, ABT1, LRRC23, POGZ, C12orf60, PMS2, CIMAP1B, ISY1, MOGS, NOP16, TMEM80, ADRM1, TUBA1C, SEMA4A, CCDC184, TMEM135, CCND3, KLHL32,
SAXO1, EDEM3, ATP13A3, COPG1, ZSWIM1, TLN2, TMCO6, EIF4EBP3, GINS4, C5orf67, RSPH6A, SUPT3H, PRMT7, RNF152, NME7, MED30, DEFA1, RBBP5, SINHCAF, RD3, PRPF3, ELP1, PGLS, ERLN, MRPS2,
LGALS1, BCL9L, IMMT, DLX3, PIGW, FAM89B, SPINK9, FSD2, PAAT, OLFML3, PHAX, OBI1, DNAI3, POLE4, ARHGAP30, SERTAD2, FBXL19, GEM, NOCT, POLQ, LMX1B, C6orf120, SUSD6, NCSTN, BBIP1,
ZFYVE27, MRM3, ZXDC, MYLK, ZNF346, SEC22B, ESCO2, ZNF879, FHL3, AUNIP, CASKIN2, MAFK, PITPNM3, ZNF197, BEND3, COA6, CAPRIN2, CLSPN, HOXB6, GPR180, CFAP210, TRAF2, RFLNA, FKBPL, USP47,
PTP4A1, PDCD1LG2, FAN1, MYZAP, HDAC5, ENDOD1, TCF24, RASL11A, C18orf54, SPAAR, CHCHD7, AGPAT2, MTHFD1, TEAD3, SOCS2, CWF19L2, DNAJA2, IFT43, ACTRT3, B2M, ZBTB45, SPHK1, RNF7, PGAM5, PCSK6,
SYNPR, GDF15, TMEM237, ZNF579, SSBP3, AIMP2, CCNYL1, VPS37C, TRIM59, VEZT, CPED1, RNF111, PLSCR1, NFKB2, TMCC1, PNKD, TRIB2, ZNHIT1, NEUROG3, LIFR, GSK3A, DUSP14, SYS1-DBNDD2, KRT8, TP53I11,
ALG1, ETAA1, DCK, CKAP2, FYCO1, SPATA4, ZEB2, H2AC4, IFTAP, ARFGEF2, MVD, CARD19, YPEL5, RPL17-C18orf32, HARS2, CRLF2, CCDC150, RICTOR, B3GALT4, ADAP1, HIGD2A, UBL4A, TRIM4, TMEM255B, CBY1,
LRRC8B, ZNF615, SPI1, RUMY1, ELP5, NET1, CIAO2B, ZFP64, MTNAP1, SRF, CNTF, BAIAP2L1, SPIN2B, RTEL1-TNFRSF6B, POLR3GL, RBIS, ZNF317, ARHGEF1, NLRC5, MOGAT1, PRDX6, CDC50A, FPR2, MLF1, APC2,
CATSPERE, VPS13D, RYK, ATP5IF1, SLC15A2, MEGF9, SRSF4, ATG10, CEP83, GLYCTK, SORBS1, PPM1M, COPB1, ORC3, RWDD1, GGA2, SKIC2, PANX2, RCC2, COPE, CETP, TIAL1, MYPOP, STAG1, CD248,
NCDN, CSNK1G1, AP2A2, MRPL17, ME3, FANCA, SERPINB1, CNN3, ZNF574, BCKDHB, SLC38A12, HSD11B1L, TYW1B, CATSPERQ, TUBA8, ESAM, LDB3, CUL3, PLXNB2, DCLK1, CSF3, ATG5, BMP2K, LOXL2, COG7,
ATP5MC3, HAUS2, RHBDF1, GRIN2C, AASDHPPT, SNX9, RNF10, NDOR1, DRG1, HNRNPLL, TTC39C, PIP5KL1, TRIM37, OGN, TM2D2, PLPP5, TACR2, GTF2H3, TMIE, SRP72, TRIM55, NDUFAF1, KLHL8, AMACR, SPTLC1,
SAPCD2, PRAC2, FRAT2, ATN1, SPNS2, SRD5A1, WDR24, STK16, TUFM, MGAT5, SERPINF1, KLK4, NDST2, COG6, SMG7, CLDN3, PLPBP, SPRING, MRPS15, SAC3D1, CD209, TM7SF3, ATF7, MARCHF11, DNAJB5,
GPX1, ILK, TEX53, ANAPC4, NOL12, CCR6, BTD, VPS37A, PTK7, B3GLCT, CHCHD5, TYK2, ETV4, DDR2, COQ10B, MRTFB, GGT1, IGLV3-22, RWDD3, RRP8, DHX33, UBE2D4, RABGGTB, GRB10, PCBP3,
PRDM2, CARNMT1, CFAP74, KPNA3, NDUFB5, C7orf25, LYSMD4, CCSER2, SH3RF3, MLXIPL, HLA-DMA, NSMF, TXNIP, ZSCAN25, KCTD8, CCL3, HSPB6, BHLHE41, CENPM, POLR1G, CCL8, ACSL5, HYAL3, SCUBE3, NUBP1,
SPHK2, KIF1B, NDUFV3, ARPC2, ZC3HC1, RNF126, PFN1, CANT1, BGLAP, SNRNP25, FMC1, IGLJ3, NAGK, BSDC1, MRPL16, ZNF430, SPOCK1, ZCCHC10, DLG4, ATP6V1E2, WDR35, ACSM3, SOWAHC, ATP1A1, BCL6,
SLC25A24, TAFA2, CEP170B, SCRIB, MFF, MGAT5B, PIK3CB, SLMAP, TMEM87A, TRIM11, FBXO41, IL38, SNU13, SLC7A1, SEC31B, ENDOV, IGFBP7, CLCNKA, TOR1A, RNF138, HECA, SLC27A1, THBS4, CAMKK1, SPG7,
ZNF320, AK1, SPCS1, GIMAP8, HMGXB4, HDAC1, HIKESHI, NEK9, VPS4B, SDHAF2, LMTK2, GRPEL1, TRAPPC2, LY9, EHBP1L1, AUH, TEKT3, DACH1, NBPF3, LMO7DN, ZNF519, CAMK1, CSPG4, ENPEP, CEP295,
C3, UBE2A, ST3GAL1, AIG1, METTL22, ENC1, ABCB7, IRAK1, FASTKD2, SLC10A7, OXTR, MRPS22, AFG3L2, BIN2, SERINC5, RPL7A, TRADD, RINT1, MTREX, SURF6, FAM3C, DNAJC4, ZNF185, HADH, C3orf86P,
LRP3, TELO2, TRMU, CCDC183, SCAMP1, RSAD2, TIPIN, FMO4, FBXL9P, GPR137B, NFKB1, FFAR4, NEURL4, CARMIL2, SNX30, SMYD3, MUL1, ZNF700, PLCD3, RNF186, CNTD1, MCEMP1, ADAM22, MIIP, ZNF239,
KRABD3, CARS1, TRIM38, PEX14, CHMP1B, RNF4, MRPS25, OTX1, TBCB, DXO, PLEKHF1, UGT3A1, DNAJC30, ETV3L, PPP1CC, ZSCAN16, POLR3A, LDAH, CYP1B1, MRPL34, USP41P, TOM1L2, STEAP4, CST3, GSC,
RPL27A, NR4A3, EFEMP1, SAP130, TRAJ7, SMC4, MFSD6, TMC7, OSGEP, ZNF580, VAMP8, STMP1, ZNF211, COX11, STOX1, SOD3, SLC13A4, WDR11, BCL2L2, UIMC1, GNL1, NLRP1, LGALS9C, ZNF543, MT-CO3,
DUSP10, RNASEH2B, CERS2, IFRD1, MRPL39, MPHOSPH9, NT5DC4, TMEM115, RPTOR, RIMOC1, PARD3B, AOAH, AGAP2, CD300A, TMEM144, SLC14A2, POU5F1B, NFKBIA, WEE1, AP1S1, TRAV8-1, DNMT1, HYCC1, GPRC5C, SDHD,
NCAPH2, NDUFC1, MED23, PTPA, GALT, CGAS, ATG16L1, FTH1, KLC2, MATR3, PYROXD1, CYB5A, NMBR, MAP1B, RBM43, NUDCD2, USP43, SPAG1, FAM229B, ZNF420, NDRG4, PCNX3, NEK8, TXNDC5, SYF2,
MKNK1, ZNF695, SLC44A5, ITGB1BP2, ZNF616, PUSL1, PPP4C, ZBED5, YIPF2, IL17B, YIPF1, ZKSCAN7, S100A7, URB2, ZNF462, PSMB7, ZNF707, JMJD6, GART, RAB6A, KCTD3, CCN1, KIF2A, RTN4, IGKJ5,
PDXDC1, CRYZL1, SMIM29, TK1, TBC1D5, PCDH8, ST6GALNAC4, RABGAP1L, HIPK1, PEMT, PANK4, PIGBOS1, HOXA11, PRRC2B, PIGF, USP49, ABCG1, EFCAB13, INO80E, DHX32, EGF, COMMD7, MPZL1, ANKRD31, ATP5MC1,
PALM, IGLV7-43, TPRN, PGAP3, RNF207, KIAA2013, DNAJB11, EPB41L4A, ATP6V1G1, ASPHD1, MUC1, MRFAP1L1, ZBTB22, DCUN1D3, DDX56, SHOC2, CCIN, TMEM259, ACVR1C, RBCK1, PGAM2, STARD4, SS18L2, GRK5, B3GALNT2,
CYTH2, STAT1, IL1RAP, KBTBD12, EFHD2, SOBP, RNASEH2A, EEF1AKMT4, IGF1R, MCAT, CHD4, ZNF514, ACOT8, MAP7, SDC1, DPEP1, RTL9, MARVELD1, PRORP, CCDC25, RBPMS, GPR65, FLNC, PDLIM1, N4BP3,
RGS2, CCDC34, AHRR, PTPRG, DHX58, LCA5L, BBS9, WNK4, ZNF880, CSF1R, SLC5A2, DBI, USP12, CCDC18, AFMID, ZNF569, INTS3, SEPHS1, NDEL1, RBM5, SH3BP4, ZNF28, LMAN2, SYNGR3, LBR,
SELENOT, WDR53, RRAGD, PRKCI, GCKR, CENPW, RITA1, METRN, PKP4, DDX47, SLC27A6, FBXW7, CSAD, CTSD, ZFP1, FNIP1, PIP4K2C, KRTAP3-3, CFAP68, PDK4, TBK1, ECI1, TRIP10, SAMTOR, SLC35F6,
FBL, ARID1A, CEP162, IPPK, VDAC2, SMURF2, TSR3, NDUFAB1, ZNF445, CMTM8, HIVEP2, TRIM68, TPI1, SPTAN1, MRO, STAMBP, C7, PWWP2A, TMF1, ADGRB2, DHRS2, B3GALT6, DNAJB2, GPS2, UBE2E2,
CYSLTR1, MRAP2, GPER1, ATP5PO, USP35, GEMIN7, TFEB, ANO8, PLP1, LARP4B, ZNF221, GAREM1, RAB10, H2BC11, CARINH, TEC, SET, CRIM1, ZFP69, IER5, ZBTB40, PRH1, ABI1, FBP1, TMEM38A,
SSC4D, RAB44, BTF3L4, ARB2A, OTOP2, RSAD1, MRPL21, ABRAXAS1, PDIK1L, ITGB7, GRAP2, CYP26A1, ORC4, RAB7A, DDX55, LY6E, FHL2, PTPRS, KCNK10, GOLGA5, TSC22D4, BCAS2, COL9A2, TMCO5A, GRK2,
KDM3B, DDX5, NR1D1, LUC7L2, PALLD, DPH5, STAC, BEND4, BIRC6, DNAJC19, SYTL1, VSIG8, TBC1D19, PSMC2, THYN1, SRGAP2, SYNE1, KREMEN1, CETN3, CSTF3, APOOL, METTL21A, SYS1, CD63, FOXP1,
MMS19, LONRF3, AKT3, IVNS1ABP, PDAP1, PSMD8, ZNF776, DHODH, CPAMD8, APLF, RAB39A, DOCK8-AS1, ILF3, TSSK6, OTUB2, IRAK3, CDPF1, CYP3A4, KIAA0753, PRRC1, HEATR5A, DICER1, BRAP, RETSAT, IPO13,
FXYD6, METTL13, CSNK2B, RBP3, ISCU, H2BC12, CSF3R, DPY19L1, PLEKHH3, SCOC, LYPD6B, DCTN5, ZNF84, TBXAS1, SUGP2, P2RY2, HSPA4L, ZNF91, GLTP, HS1BP3, SERP1, TP53RK, ZFP14, TREM1, ZNF678,
FAF2, WAPL, EIF2D, ZBTB48, YIPF5, USP34, FAM8A1, EPRS1, EPM2AIP1, TXNRD2, ECD, MNS1, NUDT5, ZNF274, IL18BP, RAMAC, ZNF229, MBLAC2, IDI1, BRI3, GVQW3, MAP2K1, CIAO1, TECPR2, ADAMTSL4,
AIFM2, SRRM5, GGA1, E2F4, KIRREL3, CFAP276, FAM117A, TTF1, SNX33, PCYT2, DAAM1, ICAM1, PTPN9, LRP11, ENTPD7, MRPL10, TMEM69, SYT6, BCDIN3D, C16orf95, ATG101, ZNF251, SETDB1, PPP1R3F, DNAJB12,
TAF9B, LSM11, PLAT, RREB1, CLIP4, TCTN1, ZBTB9, CRYGS, MBD3, FDX2, RPL31, CARD10, ZNF713, LRRC4, CYSTM1, LASP1, BBS10, NIPSNAP2, TTI1, DCAF1, KRT15, ZNF524, MYO5A, ZNF267, TAX1BP1,
GULP1, DENND2D, APOC2, UBAP2L, HAUS1, ABHD17B, SCAF4, ZNF281, ENPP2, MALSU1, APBA3, PLCG1, VEGFC, RBM18, TTC32, EEF1AKMT4-ECE2, ACTN1, EDC4, PRR14L, DZANK1, FAM234A, TTC7A, ATF2, DDRGK1, HNF1B,
GALC, TFDP2, LINS1, SPON2, WHR1, NECTIN3, NHLRC1, PFN3, ARHGAP42, OSCP1, ARFRP1, KIF16B, DCAKD, CXXC1, DDC, ZKSCAN3, ERP44, DDO, WDR93, SYAP1, TAP1, TOP3B, NR2C2AP, CCS, ALG14,
LOXHD1, MAGI1, RBM4, WASHC2A, FAM114A2, MAP1A, SIGMAR1, SLC23A1, WDR13, CPSF7, FLVCR1, XXYLT1, TRERF1, GPR107, SH3PXD2A, COPS7B, DUSP12, UBALD2, FBXO46, CSNK1G3, DDIT4L, IGHV3-64D, RCHY1, MBNL1, HLCS,
PRSS12, MED29, SEC62, MRPL58, EIF3I, ZNF30, TOMM40, CEP290, TTC29, FMN1, SDC2, GLG1, THBS3, POPDC1, PIGQ, DRC10, TCOF1, XPC, OPTN, ZYG11A, NR1H3, ELL2, CHTOP, ACVRL1, THAP12,
ZNF548, CFAP144, NPAT, MKRN2, INAFM1, FBXO3, MLLT3, FAM53B, TRAJ52, ANTKMT, CALM3, CPLX2, DDX49, MIB2, ZSCAN12, SP110, ACAA1, PTBP3, SPAG5, ZBTB11, AP4M1, SIGLEC6, TRIM6-TRIM34, ZMYM1, MYO1G,
GANC, GTF2H1, ZSWIM6, DGKE, PAK6, ST6GALNAC2, KLHDC10, KCNE1, PSMB10, STAP1, CDK3, TTL, RAB3C, SMIM10L2A, TSPEAR, SPOPL, GRB7, MRPL51, GTF3C3, SRPK3, PRICKLE2, ISCA2, NDC80, IDH2, SH2B3,
CYP2E1, PPARD, TPBG, CHMP7, ADAMTS1, IRF3, GTF2F1, STK4, KCTD16, MICOS13, CBFA2T3, ELAVL2, SEC13, MSL3, MRPL3, RAPGEF3, DNAJB4, EFCAB5, HOXA1, THEM4, POLR3B, ATP6AP1, YARS2, FXR1, PRKRIP1,
HIBCH, RIPOR1, MTO1, C15orf40, VCF1, SLC25A26, N4BP1, TRAJ53, CCNG2, PARG, PPP2R1B, MZB1, FMNL2, TFPT, PRR13, TPR, NDUFA12, ADD3, ZWILCH, CORO6, CDC26, PPM1F, GLUL, SIX5, PPIG,
MRPS33, STRADA, ARPC1B, MRPL1, GPKOW, NAMPT, RMDN3, PATL1, COL20A1, CABYR, SLC39A8, ATF5, ERGIC2, PLXNA4, UBE3B, ZNF789, TMEM43, KCTD12, ITGB5, HJV, PRKD3, NPSR1, ATAD2B, YPEL2, TMEM120B,
SND1, LRRC58, PNP, RSBN1L, PRRT1B, LNPEP, MCM2, MYNN, ACTR3C, ZAR1, SIN3B, GLCCI1, TICAM2, SNRNP200, EDNRB, BRF2, LUC7L, GCSH, SIRT4, SMIM26, FKBP14, HIC1, CIC, TADA1, SPC25,
PRRT3, NDUFAF6, MPV17L, RAB3IL1, PRKCD, KSR2, FKBP2, ACTN4, SUMF1, TENT5B, MRPS24, ZNF394, C2CD4B, ELAC2, PMM2, TRAPPC1, SNRPA, CMAS, HTT, CD74, INTS7, WRAP53, H2AC6, ARHGEF39, BLOC1S1,
CWC25, ARPC4-TTLL3, ZNF488, AMPD3, TOE1, FBXO5, MAPK14, BCL11B, ADM5, PSMA1, CRIP1, DIMT1, STX1B, PHACTR3, MTMR12, BIRC2, COX7A2L, EHF, ZNF286B, TRMT44, TNFSF18, RPS24, TGFBRAP1, MCEE, LONRF2,
CALCOCO2, ARHGEF17, SRRM1, CANX, MT-ND5, CRTC1, SARAF, TBX4, MAPRE2, ZDHHC12, CCDC117, ZNF140, POGLUT1, POLG, MXD1, AK3, TNIP2, RALA, RHOC, FOXA1, ST6GALNAC1, SUCLA2, GATAD2B, LAMA3, SRGN,
HNRNPM, SVIL, ASAP1, MATCAP2, DRG2, KCNQ4, RPS15A, WIZ, BDP1, DNAJB9, TP53INP2, FPR1, ARMH1, APBB3, SEPTIN8, MBTPS2, CXCR2, EXOSC1, DHRS4, HNRNPR, TANGO2, ATP1B1, MPHOSPH10, HPS4, GBA2,
MED18, NUB1, PLIN3, PHF1, ZFP69B, PARP2, ZNF687, MAPK8, CYRIB, CXCL8, OLFML2B, MRPS12, PDE7A, C2orf68, CMBL, ZNF888, BORCS8, H2BC4, MRPL57, PITX1, ENTR1, RPAP3, FAM117B, MARS1, SLC39A10,
EXOG, CDS1, FGF13, ACTR5, TMEM37, SYNPO, SGF29, SRRM3, DUSP22, UROS, PPIE, OSTF1, MAP1LC3B2, XKR6, TMEM140, PCCB, PINX1, CLPP, SNAPIN, EME1, CTSG, MYB, SERPINH1, MICU2, OCRL,
ARSL, PHLDA3, DCSTAMP, UTP20, KCTD20, NISCH, SMUG1, EIF3L, WDR91, ZNF180, ATP2A1, MAJIN, NDUFB8, EPB41L4B, NFE2, TP53I13, CD34, INPP4A, HDAC2, DHRS13, ZFYVE19, ENTREP3, DENND1B, ALOX5, NEMP2,
SPATA31G1, ZW10, ARHGAP24, GRXCR1, VAC14, IRF1, SETX, AKR7A2, FGF11, EXOSC6, SLC43A2, CERT1, EXD3, PIGO, TRPM4, SNF8, BBX, SUOX, GFRA2, CFAP53, SRXN1, PFKM, AMH, ZNF81, STK11,
CUL2, BPGM, WDR87, PRPF8, SYDE2, WASF1, ZSCAN10, SREK1IP1, ALDH1L2, FOXA3, SNUPN, GNPDA2, NAPG, ZNF516, GLMN, WDR62, AIFM1, NMRAL1, KCNH1, RAVER1, APOC4, HDAC9, WDR70, ZRANB2, ADAMTS2,
ZNF490, EPC2, UBA6, TBCC, FNDC3A, MYO9A, TRPC4AP, ZNF706, PLD3, PHOSPHO2, PRKCE, CAPN12, RBM26, PAGR1, CUTA, GRK6, SMC6, ARL6, ITGAV, ZBED3, MTMR7, ACAA2, AGPS, PNOC, PRPF31,
NDUFA13, ICA1L, DOCK11, CEP152, FAM221A, CAPN10, LIG4, SMCHD1, VAPA, FBXL6, NF2, PFKFB3, FAT1, MRPS31, EPHB4, PYCR1, GTPBP8, ZNF446, TFF1, TOMM40L, ZDHHC13, IRAG2, RPL22, ZNF76, RAB30,
CXCL3, GNA14, CASP9, ZNF649, PSMC3IP, TAF13, UGT2A3, IDE, DYRK1B, NUP210, PSCA, HOXC4, GRAMD1C, GPR21, CAMTA1, TP53I3, PSAP, SEC61A1, NQO1, ZEB1, SLC17A9, FBXL17, PIDD1, TOP1MT, LYRM4,
LIMK1, CD99L2, MIXL1, RNF24, HNRNPC, CAMK2G, MIB1, C19orf44, PXK, APP, PCNA, GPD2, PFDN2, DAB1, PLA2G2C, TAS2R1, ZCCHC7, C1RL, TJP2, MRPS34, DFFB, PTPN13, IRF9, CDC42SE2, KPNA1,
AKAP8L, WDR45B, PRMT2IP, GATA4, PITX2, RGS20, TSTD2, C11orf16, KLHL27, SIRPB1, CCDC107, PTGES2, MECR, NTHL1, TLR10, ARAP2, HASPIN, FZD7, AIF1, ACBD6, PRKG2, ZNF536, H4C1, ZNF225, ATP5MG,
RHBDL3, PARP14, NDUFAF3, POLL, RARS2, SENP3, LEPROTL1, SDHAF3, ZNF493, DIS3L2, NDUFV2, TSNAX, KCP, SERF2, ERMN, TP73, KPTN, PLD1, DIABLO, ADPRM, E2F1, TMEM39A, C1orf162, IER3IP1, GRAMD1A,
OPLAH, LRRC24, HHAT, PDZD8, ATP10B, NDUFB9, DISC1, NFXL1, IGLV9-49, TLE2, EPHA4, RNF113A, BRF1, TESPA1, BCAP29, CFHR4, TCF19, SPPL2B, DKK1, RPS6KC1, VCPKMT, NHERF1, ARFGAP2, CBLL1, EXOSC10,
DMRT2, SLC46A3, NEK10, DPEP2, ZNF684, ABCD1, SPAG17, ABCA2, POLE2, PEX2, ATXN2L, DENND10, FAM193A, ARL5A, ZNF562, PHACTR2, CD24, RAD1, MAP2K5, KANSL2, NPL, KDF1, POLRMT, LPAR2, SLC68A1,
REEP5, ACTR3B, WDR36, EXOC8, KPNA2, DPP10, KLF1, BNIP3L, ZNF668, SP5, LAMTOR2, CFAP97D1, PDCD6IP, ACADS, RIPK4, BSG, BARHL2, ZSWIM5, TAS1R1, MAPKBP1, PSMA3, AKNA, PYCARD, RPS29, TRMT2A,
PRKCQ, PNPO, PRPF18, GCNT2, MERTK, PCCA, BEST1, MAP7D1, VIPR1, ZSWIM8, ULBP2, KDM8, TMEM258, MIF, PHB2, GON4L, H2AC7, SLC35A4, MRS2, RDH8, MYL6, FAM76B, SLC19A1, SLC27A5, IFT80,
SLC15A4, ARL6IP5, RPS6KA5, PIK3C2B, XAB2, ARHGAP26, LMAN1L, PLS3, TMEM253, ZNF800, RPL28, RRP15, RNPEPL1, ABI3, MID1IP1, HEY2, LSM3, TUFT1, TH, MRPL33, WDHD1, H2BC15, NFKBIL1, NUDT16, LHX2,
SEC16A, C22orf46P, RBAK-RBAKDN, ATP5F1E, RHBDF2, NUDT19, YWHAE, P2RX6, HS2ST1, SIPA1L2, MED12, CHPF2, PDE11A, TUBE1, ZNF441, MAT2A, HHATL, CCDC28A, APOLD1, VNN3P, LRRC34, ZNF20, AGO1, GUCA2B, LGI3,
CSRNP2, DBP, SRSF1, DERPC, TFCP2, VWA1, ARL1, IDUA, RPL10L, TMEM210, C1QA, EIF3B, ZNF112, BRDT, MAOA, ZSCAN30, TSLIG1, EEIG2, SPATS2, CCDC190, ZNF613, MTIF2, KCNS3, HSPA1A, SLC6A16,
BSN, NAA60, GFPT2, HADHB, N4BP2, SPACA3, VPS13A, GPD1L, ZNF568, PNMA1, CTC1, CBLN3, CAMKMT, MAP4, TMEM82, B3GNT6, RND1, CHTF8, ATP6V0D1, GARIN5B, ACTR3, NHLRC4, ASXL3, GUCA2A, SH2D2A,
HAUS3, PPM1K, DNAAF10, ZDHHC5, CAMLG, HIF1AN, CRAMP1, SFR1, SAFB2, PTCD1, MED17, CHRNA4, GRIN2D, RAB24, HSCB, ZNF805, CCDC191, WDR77, ARIH2, TNFAIP3, PEX16, ZNF774, LCMT1, PSEN1, BLTP3B,
B4GAT1, REG4, PCGF6, ID2, RPH3AL, ALPL, FUS, TMA7, HMGN5, TM9SF3, BUD31, PPA1, KHNYN, GSTCD, CFAP43, F12, GRIA1, TIPE2, EPDR1, SLC6A4, PRKAB1, PCDH9, RNF220, MNT, C9orf152,
STAT2, PYGB, FOSL2, MAST1, ATP5MK, SLC25A23, EXTL3, ZAR1L, RTCB, MAP3K7, DNAJC5B, TDP2, CLEC2D, MMP9, MLKL, ZNF343, PSMA6, SYNGR2, SMIM13, MAPK8IP3, C21orf91, ERICH6, PIGM, METAP1D, IGLV3-9,
TEX264, OSBPL6, KMT5C, H2AC21, VTI1A, LGR6, PURB, ANKRD12, KLF10, SPATA24, ANO6, EMC8, HINT2, DNAAF3, PLEKHG3, TCF12, TMTC1, EPN1, RPLP0, NOTO, PON3, SLC25A35, ATP5MJ, C8orf76, ERMP1,
KDM5B, PTPRB, ZNF284, NUP42, KDM3A, SLC25A53, TMPRSS13, TMEM62, IVD, PTPN21, MTFP1, SLC45A3, CFAP99, GMIP, SLC49A4, IRF8, UPF1, RBM23, NDUFS7, HGD, DYNLT2, STEAP1, FBXO10, KCND2, MZT2B,
MCRIP2, NSUN7, TTC33, SLFN11, RSPO2, DEXI, RABEPK, SLC4A1AP, PHIP, SEC31A, TGFBR1, ZNF622, NAF1, ZNF561, PPOX, RPS6KL1, NKX3-1, APOF, ADAM11, KRABD2, SKI, TBC1D23, JMY, TASOR2, LOC112694756,
OTULINL, ZNF790, NFE2L1, PSMG2, ZNF808, NHEJ1, CTSZ, C11orf86, ZNF397, FGFR1OP2, ZNF689, NRROS, CFAP52, SAMD11, OAF, CAP1, FEM1A, KIF1C, ALX4, PRKCZ, IRAK4, CDKL1, TBL3, LAMTOR3, CYP46A1,
NME6, UNK, HLA-C, NAAA, WDR75, FRMD6, DENND4B, IL17RA, KLHL26, ZNF177, VCPIP1, NEFL, ATM, CLPTM1L, USP17L18, NHLRC3, RAPGEF6, LAX1, H2AC20, MRPL35, FRMD5, PHACTR4, COL6A1, VAV3, NCOA3,
TRPC4, MORC3, SETD7, ARRB1, WARS2, TACC3, MZT1, CYB561D1, TMED2, TUBD1, PPP1R2, SETD4, ASB6, GTF2A2, WDR82, KMT5A, SCAF11, GPR3, ZCRB1, ATOX1, PIF1, TBX10, DTNBP1, MAPK8IP2, TRIM13,
SUN2, PDCD4, MRPL24, ARMC8, GCDH, MRPL27, CHLSN, AOX1, ARHGEF37, CARF, EMC2, SMIM12, MTRFR, ATP6V0B, CTSC, DDX17, GNG7, ZNF788P, TSLIG2, RGL1, UBXN7, GYS1, NCAM1, STX5, RPS17,
SPOCK2, ZKSCAN5, SFTPC, DDHD1, BTNL9, EZR, SPATA17, PPP1R12A, EHD3, DYNLT3, ZFYVE28, OSTM1, RSPH1, MAFB, GRHL2, KDM7A, FAM131A, CA2, DRC4, ATP6V0A2, ATP5PB, RHOBTB2, TNFRSF13C, HSPA1L, FBXL18,
CHSY3, OPA1, ELP6, FAM227B, KDM5D, RPL36AL, ANKRD17, RIOK1, NAT9, H2BC13, PRDM4, NRL, SLC16A13, ANKRD24, SMAD2, ATP2C1, KIF20A, C8orf82, INSIG2, DMKN, NOTCH1, TRAV40, USF2, PGGHG, VTA1,
KRAS, DEMA1, NSD3, HTR3D, RPP25L, CCT3, B9D2, SH2B1, THSD8, FST, LRRC25, ATP8A1, DAD1, PAF1, ABCF3, SLCO4C1, CYP4F12, PDE9A, ZNF587, ZNF786, ADAP2, SMYD5, FGF1, PPP2R3A, MRPL41,
KIF20B, FKBP15, BLMH, CEP20, PCYT1A, ANAPC10, PIAS3, NUP35, PDRG1, FCSK, MPRIP, COX6C, NUDT16L1, PI4KA, ABCC1, PRCP, ARL2BP, ADPRHL1, SFTPB, NEDD1, KHDC1, C5AR1, UBE4B, LAIR2, PLEKHA3,
ADAT3, EMP3, SIX4, LARP1, DAXX, DPP8, CUEDC1, TRIM32, FGF2, RCOR1, NSUN2, CSTPP1, POLR2A, RNF43, TAGLN, LMF2, DHRS7, PPEF1, RTL10, MRPL11, MTA3, FAM107B, CPSF4, PJVK, PPAN,
NELL2, PCYOX1L, CCDC78, MOB2, IVL, ZFYVE26, TRIP12, C3AR1, MAF, CMTR2, HSPA9, FASTKD3, TTLL12, CLASP2, USP7, TMEM131, SNAP91, PLXNA2, RPL12, UBE2Z, USP20, TGIF1, GMEB2, GTF2I, METTL23,
IFT38, NUDT1, NUPR1, TIMM22, CPT2, ZBTB47, HLA-DRA, FERMT1, IL18R1, UPK3BL1, IFT70B, CAPRIN1, CTHRC1, SACK1D, SFXN3, CEP128, RMI2, TUBA4A, TRIO, NELFA, C1orf122, RCSD1, HECTD4, MLPH, SELENOM,
RFPL2, SLC5A3, EXOSC8, METTL2A, BRD10, NPPB, EXOC2, ZNF765, YAE1, SFT2D2, FGF5, MIS18BP1, MTRES1, OSGEPL1, SLC39A11, CHERP, LOXL4, SNAPC5, SSC5D, ISOC2, C9, PNMA8C, SLC66A2, SHC3, MLX,
USP40, RNF139, TLCD4-RWDD3, CHN2, SPNS1, ZNF236, PTGR3, VHL, NOLC1, POLR3K, CXCL6, SELENOP, PGM2, PGBD4, MIER1, EXTL1, TSNAXIP1, FBXO33, MORC4, RHCE, ZC3H7B, DPY19L3, TECPR1, MSL1, MICAL3,
RASGRP1, PI4KB, TIFA, LIMK2, CPSF1, TMEM35B, YAF2, HCLS1, LY75, KRABD5, LDB1, ATF4, ZFP3, GNA15, COASY, VWC2L, C12orf76, YWHAB, TIMMDC1, TMED3, PRKAR1B, COX19, LCA5, PPP1R1C, BIN1,
NCEH1, PCM1, RAI14, ANKRD37, ZNRF1, DNAH11, ELK4, CUBN, CA5B, SYPL1, PSMD2, MCFD2, PLEKHG2, TMBIM6, TIMM17A, LIN28A, MCM5, MIS18A, DTD2, CYP1A1, MAP3K8, NDUFS2, ELOA3DP, CYP3A7, LILRA1
